mmu-miR-380-3p
Mus musculus, Enrichr library miRTarBase 2017

Set type: experimentally supported targets of a microRNA
Resource: http://mirtarbase.mbc.nctu.edu.tw/

Genes (23):
- Mob3c (MOB kinase activator 3C)
- Crx (cone-rod homeobox)
- Sema6a (sema domain, transmembrane domain (TM), and cytoplasmic domain, (semaphorin) 6A)
- Creb1 (cAMP responsive element binding protein 1)
- Notch1 (notch 1)
- Exoc8 (exocyst complex component 8)
- ZNF780B
- Rabepk (Rab9 effector protein with kelch motifs)
- Fkbp9 (FK506 binding protein 9)
- Anapc16 (anaphase promoting complex subunit 16)
- Snx16 (sorting nexin 16)
- Exosc1 (exosome component 1)
- Ifngr2 (interferon gamma receptor 2)
- Dcp2 (decapping mRNA 2)
- Serinc1 (serine incorporator 1)
- Tnfaip1 (tumor necrosis factor, alpha-induced protein 1 (endothelial))
- Zbtb42 (zinc finger and BTB domain containing 42)
- Tspan13 (tetraspanin 13)
- Lcorl (ligand dependent nuclear receptor corepressor-like)
- C5ORF51
- Ints6 (integrator complex subunit 6)
- Acat1 (acetyl-Coenzyme A acetyltransferase 1)
- C11ORF52
